Organism: Homo sapiens
Source: GenCC gene-disease validity submissions

Genes (1):
- JPH2 (junctophilin 2): strong (autosomal recessive, Ambry Genetics); strong (autosomal recessive, ClinGen) PMID:10949023 PMID:15541368; limited (unknown, Labcorp Genetics (formerly Invitae)) PMID:27471098 PMID:29540472; moderate (autosomal recessive, PanelApp Australia) PMID:17509612 PMID:23973696

Disease: cardiomyopathy, dilated, 2E
Identifier: MONDO:0030366
